# Thickened superior cerebellar peduncle

Organism: Homo sapiens
Source: Human Phenotype Ontology gene annotations

Increased width of the superior cerebellar peduncle.

Genes with this phenotype in their diseases (4):
- TMEM216 (transmembrane protein 216): Joubert syndrome 2 (OMIM:608091)
- NPHP1 (nephrocystin 1): Joubert syndrome with renal defect (OMIM:609583, 1/2)
- TMEM67 (transmembrane protein 67): Joubert syndrome 6 (OMIM:610688, 2/5)
- CEP290 (centrosomal protein 290): Joubert syndrome 5 (OMIM:610188)

Identifier: HP:0002404
Synonyms: Thick cerebellar peduncles
Parent terms: is a Abnormal superior cerebellar peduncle morphology
